Transcription factor: ZSCAN26 (zinc finger and SCAN domain containing 26)
Species: Homo sapiens
Database: ChEA3 tissue library, heart
Content: genes co-expressed with the factor in samples of this tissue

Co-expressed genes (300):
EXOC1, MTNAP1, ZNF155, ZFR, WDR48, POLR2B, THAP12, CUL2, KBTBD2, GORAB, DHX32, COG3, POLR3F, RRAGB, WDR5B, IFT88, COX15, FAIM, EIF2A, KMT5B, STX7, ZMYM5, PPWD1, FBXO34, ZDHHC6,
EFCAB7, EPC2, RYK, DCLRE1A, STXBP3, ASNSD1, NBN, ERMARD, TAF9B, GUF1, BBS10, CAPN7, ZSCAN9, N4BP1, ASTE1, SEPSECS, ESD, KIAA1143, ABRAXAS2, AP3M2, DDX59, RNF170, HBP1, PRORP, SPIN1,
ZNF266, FASTKD3, ZBED8L, TTC27, LZIC, PPP4R3A, ATF2, XPA, ZFP62, ARMCX5, CRNKL1, NHLRC3, WDR35, VPS54, EIF2S1, MSANTD4, TSEN15, PALS1, ZNF577, YME1L1, NAPB, CCNT2, RCBTB1, MTRF1, CDC23,
CGGBP1, VEZT, SUPT7L, ARL14EP, LANCL1, COPS4, ZNF33A, FAM120B, ARMC8, GNPDA2, SEC24B, ANKMY2, VIPAS39, RBAK, BLZF1, NARS1, HAT1, TRMT11, ZDHHC17, ERI2, SMU1, VEZF1, ULK2, ZNF432, YAE1,
ZNF623, WDR20, IPO8, AASDH, EMC2, ZCCHC4, PEX12, ICE1, FOXJ3, TPP2, EIF4G2, BBS2, PIK3R4, MAP3K7, USP16, PJA2, ABCA11P, PRELID3B, ZW10, RRP15, ZNF606, TASP1, MLH3, ZBTB26, MICU1,
IARS2, EIF5, DESI2, LRRC40, MED17, ZNF823, VPS35, MAP2K4, TRAPPC6B, IBTK, ZNF518B, KLHL20, ALS2, SERTAD2, ZFP28, SCYL3, UBE4A, URI1, MED23, ZBTB33, NR2C2, PIBF1, CMTR2, ING3, YIPF6,
ZNF502, RABL3, ZNF449, ZBTB6, ZDHHC13, ZNF12, GOLGA1, POLR3C, BAG5, FKBP15, QRSL1, CCDC121, SEPTIN10, KATNA1, STAG1, GOPC, SACM1L, RAD21, RNF139, PRMT3, AGGF1, DMTF1, ZKSCAN4, ZNF224, SAXO6,
ZNHIT6, NOL8, ENTPD5, LYRM2, PDIK1L, NEK1, ZNF329, TEFM, METTL18, ASF1A, ZNF615, DDX50, ODR4, UBR7, ZNF17, SCP2, ZBTB1, ARMC1, TAF9, SKIC3, DDX1, SF3B1, DDHD2, UNC50, UTP14C,
ZBTB49, TTC14, RNF19A, DNAJC21, RARS2, TMEM184C, UFL1, KANSL2, FAN1, TOP2B, ZNF271P, NADK2, RNF38, ETAA1, ARHGAP12, PSME3IP1, ZNF776, MAPK8, MINDY3, TOMM70, PIGC, RIC8B, SLC7A6OS, KRIT1, PIK3C3,
LATS1, ZNF700, NCBP1, XPO7, ZMYND11, OXR1, TBK1, C5orf15, ITCH, LAMTOR3, ZNF480, UIMC1, TENT2, GPATCH8, PRP4K, ZNF501, SCCPDH, POGLUT3, BTRC, ABITRAM, FAM120AOS, SUPT20H, STT3B, EXD2, SYNJ1,
ABI2, KCTD3, ZNF594, ZFP2, MIA3, POLR2M, HEATR6, TCAIM, TTC17, RNF146, ZHX1, TLK1, GPRASP2, ZNF507, ATPSCKMT, CDK13, WASL, ELF2, RIMOC1, AKAP10, RGL1, ATMIN, OGT, IFTAP, FMR1,
ANAPC5, ATG14, BRCC3, RBSN, ZNF180, POLG2, GPATCH11, SPIRE1, RELCH, ZFYVE9, DCAF17, GFM2, FAM8A1, TCTN1, ANAPC7, CEP95, AZI2, TMEM126B, BIVM, ZNF542P, SLX4IP, KLHDC10, PGBD1, SS18, PPP4R1
